Organism: Rattus norvegicus
Source: miEAA, miRWalk GO mature

microRNAs (66):
rno-let-7a-5p rno-let-7d-5p rno-let-7e rno-let-7e-5p rno-miR-1-3p rno-miR-124-3p rno-miR-127-3p rno-miR-132-3p rno-miR-133a-3p rno-miR-133b-3p rno-miR-134-5p rno-miR-144-3p rno-miR-145-5p rno-miR-146a-5p rno-miR-15a-5p rno-miR-15b-5p rno-miR-16-5p rno-miR-182 rno-miR-183-5p rno-miR-18a-5p rno-miR-190a-5p rno-miR-192-5p rno-miR-195-5p rno-miR-199a-5p rno-miR-200a-3p
rno-miR-200b-3p rno-miR-200c-3p rno-miR-206-3p rno-miR-208a-3p rno-miR-21-5p rno-miR-214-3p rno-miR-215 rno-miR-221-3p rno-miR-222-3p rno-miR-23a-3p rno-miR-23b-3p rno-miR-24-3p rno-miR-26b-5p rno-miR-27a-3p rno-miR-27b-3p rno-miR-290 rno-miR-292-5p rno-miR-29a-3p rno-miR-29b-3p rno-miR-29c-3p rno-miR-30a-5p rno-miR-30b-5p rno-miR-30c-5p rno-miR-30d-5p rno-miR-30e-5p
rno-miR-31a-5p rno-miR-322-5p rno-miR-328a-3p rno-miR-338-3p rno-miR-34a-5p rno-miR-383-5p rno-miR-429 rno-miR-450a-5p rno-miR-451-5p rno-miR-494-3p rno-miR-499-5p rno-miR-543-5p rno-miR-7a-5p rno-miR-96-5p rno-miR-98-5p rno-miR-9a-5p

microRNA set: GO0005634 nucleus
